Organism: Homo sapiens
Source: miEAA, miRTarBase mature

microRNAs (28):
- hsa-miR-1245a
- hsa-miR-130b-3p
- hsa-miR-148a-3p
- hsa-miR-192-5p
- hsa-miR-19a-5p
- hsa-miR-19b-1-5p
- hsa-miR-19b-2-5p
- hsa-miR-200b-3p
- hsa-miR-200c-3p
- hsa-miR-2052
- hsa-miR-219a-5p
- hsa-miR-224-5p
- hsa-miR-3121-3p
- hsa-miR-335-5p
- hsa-miR-375-3p
- hsa-miR-429
- hsa-miR-4427
- hsa-miR-4445-5p
- hsa-miR-4724-5p
- hsa-miR-4782-3p
- hsa-miR-508-3p
- hsa-miR-511-5p
- hsa-miR-629-5p
- hsa-miR-6766-3p
- hsa-miR-6830-3p
- hsa-miR-8062
- hsa-miR-8079
- hsa-miR-9-5p

microRNA set: RASSF8
